PMC2799977__F2
Homo sapiens, Harmonizome dataset PFOCR Pathway Figure Associations 2023

TLR signaling upon intrinsic cellular defenses (Pathway Figure Optical Character Recognition, )

Study: PMC2799977
Link: https://pfocr.wikipathways.org/figures/PMC2799977__F2.html
Set type: pathway

Genes (16):
TRAF3, IRF7, IRF3, MYD88, TLR8, IRAK2, TRAF6, TLR3, IRF5, TLR9, TRAK1, TLR1, TBK1, TLR7, TLR6, TLR2
